Organism: Saccharomyces cerevisiae S288C
Source: Alliance of Genome Resources disease annotations
Evidence codes: IEA electronic annotation

Associated genes (1):
- ERG13 (hydroxymethylglutaryl-CoA synthase): marker via orthology, IEA based on Hmgcs2 (Rno)

Disease: extrahepatic cholestasis
A cholestasis resulting from causes located in bile ducts outside the liver.
Identifier: DOID:13619
Synonyms: extrahepatic bile duct obstruction; extrahepatic biliary stasis; extrahepatic obstructive biliary disease
Parent terms: is a cholestasis
